PD232983
Homo sapiens, Probes & Drugs

Targets (7):
- ALDH1A1 (aldehyde dehydrogenase 1 family member A1): biochemical pActivity 4.8
- L3MBTL1 (L3MBTL histone methyl-lysine binding protein 1): biochemical pActivity 4.45
- MAPK1 (mitogen-activated protein kinase 1): biochemical pActivity 4.7
- MAPT (microtubule associated protein tau): biochemical pActivity 4.7
- RAB9A (RAB9A, member RAS oncogene family): biochemical pActivity 5.45
- SMN1 (survival of motor neuron 1, telomeric): biochemical pActivity 6.4
- TGR: biochemical pActivity 4.4
